# Papillon-Lefevre Disease

Organism: Homo sapiens
Source: DisGeNET, all sources
Class: Disease or Syndrome

Score 0.3 or more (1):
- CTSC (cathepsin C)

Score below 0.1, mostly text-mined (28):
ABO, IGFALS, SOD1, SPG7, TP53, FIG4, CAMP, DDIT3, DPYS, ELANE, GZMB, HLA-DRB1, IL2, CXCL10, PLS1, CCL3, CCL3L1, SPAST, GAL3ST1, SLC35A1, FASTK, ERLIN2, TBK1, CASZ1, ALS2,
C9orf72, CCL3L3, CST12P

UMLS: C0030360
